Set: KS-1
Species: Homo sapiens
Database: Harmonizome dataset COSMIC Cell Line Gene Mutation Profiles
Set type: cell line
Association: gene-cell line associations by mutation of gene in cell line
Measurement: gene mutation by data aggregation

Genes (649):
AAGAB ABCA3 ABCA4 ABCD1 ABI3BP ACAN ACR ADAM22 ADAM28 ADAMTS2 ADAMTS7 ADAMTS9 ADAMTSL3 ADCY10 ADGB ADGRV1 ADH1A ADRA2C AFF2 AGGF1 AHNAK2 AKAP11 AKNA AKR1C1 ALDH2
ALG13 ALPL AMER1 ANAPC4 ANKAR ANKRD27 ANKRD30A ANKRD36 ANO4 ANPEP AP2M1 APC2 ARFGAP2 ARHGAP24 ARHGAP5 ARHGEF38 ARL2BP ARMC3 ARSG ASTN2 ASXL3 ATE1 ATG2B ATG4D ATM
ATP5PF ATP8B4 B3GLCT B4GALT2 BAZ1A BAZ1B BAZ2A BCHE BCL11A BDP1 BLNK BLOC1S5 BRICD5 CACNA1G CACNA1S CADM2 CAPG CAPN3 CAPS2 CASKIN1 CBL CCDC17 CCDC3 CCHCR1 CCP110
CCS CCZ1 CD36 CD82 CDC42BPB CDC42BPG CDH13 CDH17 CDH2 CDH20 CDH23 CDK18 CELA3A CENPP CEP290 CES2 CFAP251 CFAP65 CHI3L1 CHPF2 CHST15 CIAO2A CKM CLCNKB CLDN20
CLIC6 CLIP4 CLK2 CLTCL1 CMIP CNPPD1 CNTN5 CNTNAP3 COL22A1 COL2A1 COX15 CRACR2A CRAMP1 CRAT CRB1 CREBL2 CRNN CRYBB3 CRYBG1 CSF2RB CSMD3 CTAGE1 CTBP2 CTDSPL2 CTNNA2
CTPS1 CXCL17 CXXC5 CYP4A22 CYP51A1 DCHS2 DCXR DDC DDI1 DDX51 DDX52 DDX53 DECR2 DENND6B DLG5 DLX3 DMD DNAH1 DNAH6 DNAH9 DNAI3 DNAJA2 DNAJC5B DOCK2 DOP1B
DPEP3 DPYSL3 DRC9 DST DTX2 DYRK1B DYTN EBF3 EIF2AK4 EIF4B ELF2 ELF4 ELOA2 EME1 EML6 ENPP4 EP400 EPHB2 EPPK1 ERI1 ERI2 ESR2 ETAA1 EVI5 EVL
EXPH5 F10 F8 FAM114A1 FAM131B FAM135A FAM171A1 FAM171A2 FAM193A FAM204A FBXO30 FBXW5 FCSK FER1L6 FERMT2 FGF6 FGGY FHL5 FKBP3 FLAD1 FLNC FMO5 FN1 FNDC1 FNDC3B
FOXP1 FOXP4 FSCN2 FSD1 FZD1 GAA GAB4 GADL1 GAS2L2 GKN2 GLB1L GLI4 GLP2R GLYATL2 GOLGA4 GOLGA8H GOLGA8IP GOLM1 GORASP2 GP6 GPR139 GPX8 GSDMD GSE1 GYPE
GZMA H1-2 H1-6 H2AC11 HELB HIVEP1 HLA-C HMCN1 HNRNPAB HPS5 HSD17B13 HSP90B1 HSPA1A HSPA4 HSPA4L HYDIN IARS1 IGF2R IL13RA2 IL18RAP IL22RA1 ING2 INPP4B IQSEC1 IRAK1
IRX1 ITGA7 ITGAV ITGB5 ITLN1 ITPKB KARS1 KASH5 KAT6B KCND2 KCNJ16 KCNK3 KCNMA1 KCNN4 KCNU1 KCTD3 KEAP1 KIAA1671 KIF13A KIF17 KIF2B KIR2DL4 KIR3DL1 KIR3DL2 KIRREL3
KLHL2 KLHL25 KLHL30 KLKB1 KRABD3 KRT26 KRT3 KRT72 KRT83 KRTAP11-1 KRTAP20-2 KRTAP9-2 KRTAP9-4 KSR2 LAMA3 LARP7 LAT2 LATS1 LATS2 LCA5L LCE2A LCNL1 LEPR LETMD1 LGR4
LHX8 LIN7B LINGO1 LMX1B LOC81691 LONP1 LPXN LRBA LRIG1 LRRC42 LRRC8E LY9 MAGEB4 MAK MAP3K3 MARF1 MARK3 MAS1L MBD3L2 MEAK7 MED14 MEF2A MEGF8 MEP1A METAP1D
METTL18 MKNK2 MORC4 MPI MPO MRAS MRPL46 MTCL1 MTNR1A MTOR MTTP MUC17 MUC3A MUC3B MUC4 MUC5AC MUC5B MYCBP2 MYH11 MYH13 MYO18B MYO1D MYO1G MYO7A NAALADL1
NACA NADK NALCN NBEAL2 NBPF6 NDUFB5 NEB NECAB1 NEK11 NEURL4 NF1 NFRKB NFXL1 NGB NHLRC2 NIBAN1 NIBAN3 NKAPL NLRP13 NLRP6 NLRP8 NOMO1 NOP53 NOS1 NRBP1
NRXN2 NSL1 NT5C1B NTRK2 NTSR1 NUB1 NUDT8 NUP155 NUP188 NUP210 NUTM2A NUTM2D NYNRIN OBSCN OBSL1 OMA1 OPA3 OR2AG2 OR2Y1 OR4F17 OR52J3 OR5B21 OR5K1 OR5M3 OR5M8
OR5W2 OR6V1 OR8D1 OSBP OSBPL7 OTOL1 OTOP3 OTX2 PABPN1L PADI4 PAG1 PANK1 PAPPA PAQR5 PARD3B PARD6A PBXIP1 PCBD1 PCBP4 PCDHB11 PCDHGA8 PCDHGB4 PCNT PCSK6 PDE11A
PDLIM5 PDS5B PEMT PEX11A PEX26 PFDN2 PFKFB3 PI4KA PIK3AP1 PIK3IP1 PITRM1 PIWIL4 PKD1 PKHD1 PLA2G15 PLCE1 PLEKHM2 PLG PLIN4 PNKD POLG POM121C POM121L4P POTEI PPARD
PPP1R12B PPP1R15A PPP1R3B PPP2R5C PPP3CB PPT1 PRAM1 PRAMEF1 PRCC PREPL PRICKLE1 PRKACG PRODH PROX1 PRPF40A PRPF6 PRR12 PRR15L PRTFDC1 PSTK PTGIS PTK6 PTPRB PTPRD PTPRQ
PWWP2B PWWP3B QSOX2 RABGGTB RACGAP1 RC3H1 RCC1L RELN RGMA RGPD2 RGPD3 RGS2 RHBDD1 RHOC RIN3 RIPOR2 RMND5A RNF111 RNF150 RNF213 RNF215 RNF32 RNPS1 ROR2 RORC
RP1 RPL10L RPL17 RUVBL2 RYR3 SAMD4B SAMD9L SCN2A SCN7A SDHD SDK1 SEC14L5 SEC16B SEC24C SELP SEMA3C SEMA6D SEPTIN7 SERPINA6 SGIP1 SH3TC1 SKAP1 SLC12A8 SLC16A7 SLC18A2
SLC19A3 SLC22A1 SLC2A1 SLC32A1 SLC35F3 SLC36A3 SLC45A4 SLC5A10 SLC6A18 SLC7A8 SLC8A1 SLC9A9 SLITRK5 SMC3 SMG5 SON SOX9 SP100 SPDYE1 SPEF2 SRGAP3 SSH2 ST8SIA6 STAC2 STAG3L2
STK10 STK11 STYXL1 STYXL2 SULT1B1 SUPT16H SYBU SYT14 SZT2 TAF4B TAS1R2 TAS1R3 TBC1D3 TBC1D30 TBCCD1 TBX18 TENM4 TERF1 TET3 TEX12 TEX14 TEX15 TG TGM1 THADA
THAP3 THG1L THSD4 THSD7B TLE1 TMC1 TMEM131 TMEM131L TMEM150C TMEM169 TMEM234 TMX1 TOGARAM1 TOP3A TOPBP1 TOX2 TP53BP1 TPMT TRAM1L1 TRIM71 TRPM4 TTC21B TTN TUBA3C TYW5
UBA1 UNC13A UNC5A UNC93A UROC1 USH2A USP37 USP39 USP40 VPREB3 VPS13B VPS13C VRTN VWA3A VWDE WASHC2A WDFY4 WDR19 WDR59 WDR87 WNK1 WNT7A XIRP2 YARS1 YY2
ZBTB11 ZBTB7B ZC3H12C ZCCHC7 ZDHHC13 ZFP41 ZFR2 ZIK1 ZMYND15 ZNF234 ZNF252P ZNF277 ZNF423 ZNF43 ZNF462 ZNF521 ZNF594 ZNF610 ZNF737 ZNF841 ZSCAN1 ZSCAN30 ZSWIM4 ZZEF1
